Factor: PROX1 (prospero homeobox 1) (part 1 of 2)
Species: Homo sapiens
Database: GTRD 20.06
Method: at least one ChIP-seq meta-cluster of the factor in the promoter, -1000 to +100 bp from the transcription start site

Bound genes (4298):
7SK, AADACP1, AAMDC, AARS2, AARSD1, ABALON, ABCB10, ABCB9, ABCC12, ABCC2, ABCC3, ABCC5-AS1, ABCD3, ABCD4, ABCG1, ABHD12, ABHD16A, ABHD18, ABHD2, ABI3BP, ABITRAM, ABLIM1, ABR, ABRACL, ABT1,
ABTB1, AC002310.2, AC003988.1, AC003991.1, AC004233.1, AC004233.2, AC004461.2, AC004839.2, AC004869.2, AC005154.4, AC005256.1, AC005280.1, AC005332.1, AC005381.1, AC005392.3, AC005394.1, AC005537.1, AC005632.3, AC005696.1, AC005785.1, AC005908.2, AC005972.1, AC005972.3, AC006064.1, AC007100.1,
AC007349.1, AC007513.1, AC007950.2, AC008060.2, AC008440.3, AC008572.1, AC008592.2, AC009127.1, AC009509.2, AC009812.1, AC009961.1, AC010201.1, AC010280.1, AC010320.1, AC010327.5, AC010333.3, AC010883.1, AC010976.1, AC011518.1, AC011601.1, AC011611.2, AC011700.1, AC011731.1, AC012150.1, AC013480.1,
AC013565.3, AC013762.1, AC015726.2, AC015795.1, AC015878.2, AC016831.1, AC018521.3, AC019254.1, AC020978.4, AC021016.3, AC021188.1, AC022364.1, AC022395.1, AC022509.4, AC022706.1, AC022916.1, AC024559.1, AC025271.3, AC025287.2, AC025810.1, AC025857.2, AC026316.2, AC026336.2, AC026495.1, AC026726.1,
AC027237.4, AC027277.2, AC027279.2, AC034102.3, AC034102.6, AC034238.2, AC051649.1, AC060766.4, AC064836.2, AC064836.3, AC068987.2, AC069213.1, AC069234.4, AC073283.2, AC073389.1, AC074286.1, AC078929.1, AC079336.1, AC079384.1, AC079790.1, AC079988.1, AC080078.1, AC083900.1, AC084018.1, AC084018.2,
AC084116.1, AC084262.1, AC084346.1, AC084809.1, AC087190.2, AC087239.1, AC087289.5, AC087521.3, AC087623.3, AC087749.2, AC090409.1, AC090922.1, AC091133.3, AC091271.1, AC091820.2, AC091965.1, AC092067.1, AC092468.1, AC092675.1, AC092818.1, AC092920.1, AC092944.1, AC093503.1, AC093732.1, AC096920.1,
AC097372.1, AC097641.2, AC098828.2, AC098934.4, AC099541.1, AC100781.1, AC100791.1, AC100791.3, AC100827.4, AC103591.3, AC103702.1, AC103925.1, AC104506.1, AC104534.1, AC104564.4, AC104695.4, AC104823.1, AC105450.1, AC105935.1, AC106028.2, AC106795.2, AC106871.1, AC108134.2, AC108134.3, AC108136.1,
AC108463.2, AC108488.1, AC108751.4, AC110769.2, AC112503.1, AC114489.1, AC116021.1, AC116025.2, AC117383.1, AC118658.1, AC123595.2, AC124067.4, AC124276.1, AC124861.1, AC127002.2, AC127496.5, AC127521.1, AC129492.2, AC134349.1, AC135371.1, AC136475.5, AC136475.7, AC138360.1, AC140725.1, AC144450.1,
AC245014.3, AC254633.1, ACAA1, ACACB, ACADSB, ACBD5, ACOT8, ACOX2, ACP3, ACP6, ACSBG2, ACSF2, ACSF3, ACSS2, ACTL6A, ACTN1, ACTR1B, ACTR3, ACTR6P1, ACY1, ACY3, ADAM10, ADAM17, ADAMTS17, ADAMTS7P4,
ADAP1, ADAR, ADAT2, ADCY3, ADCY7, ADD3, ADD3-AS1, ADGRB2, ADGRB3, ADGRD1, ADGRE5, ADGRF3, ADGRG1, ADGRL1, ADISSP, ADNP, ADORA1, ADRA1D, ADSS1, AFAP1L2, AFF1, AFMID, AFTPH, AGFG1, AGL,
AGO2, AGPAT3, AGPAT4, AGRN, AHCTF1, AHCYL1, AHCYL2, AHNAK, AIFM3, AIG1, AJUBA, AK1, AK3, AKAP11, AKAP13, AKAP2, AKAP9, AKNAD1, AKR1B1, AKR1C3, AKR1C4, AKR1D1, AL023881.1, AL031665.2, AL033381.2,
AL034376.2, AL034428.1, AL049539.1, AL049651.2, AL078581.3, AL121759.2, AL121890.5, AL122125.1, AL132655.2, AL137071.1, AL137796.1, AL137802.2, AL138995.1, AL139246.4, AL139420.2, AL158817.1, AL158835.2, AL160291.1, AL160408.4, AL160411.1, AL161640.1, AL161756.1, AL161937.1, AL162171.1, AL163953.1,
AL352984.1, AL353581.1, AL353708.1, AL353803.4, AL355297.3, AL355607.1, AL356309.1, AL356310.1, AL356488.2, AL356859.1, AL357033.3, AL358472.4, AL358781.1, AL358790.1, AL359397.1, AL359915.1, AL365356.3, AL365356.4, AL365436.2, AL391097.2, AL392046.1, AL445471.2, AL450270.1, AL450468.2, AL450992.1,
AL451042.1, AL512288.1, AL513412.1, AL513523.3, AL513523.4, AL589935.1, AL590644.1, AL592071.1, AL592166.1, AL606468.1, AL606970.1, AL645608.2, AL645941.1, AL683887.1, AL691403.2, ALDH18A1, ALDH1A2, ALDH1A3-AS1, ALDH3A1, ALDH3A2, ALDH3B1, ALG14, ALG3, ALKBH3-AS1, ALOX12B,
ALOXE3, ALPK1, ALPP, ALS2, AMACR, AMBRA1, AMIGO2, AMN1, AMN1-AS1, AMOTL1, AMOTL2, AMPD3, AMZ2, ANG, ANK2, ANK3, ANKAR, ANKFY1, ANKHD1, ANKRD11, ANKRD13C, ANKRD13C-DT, ANKRD22, ANKRD28, ANKRD31,
ANKRD34A, ANKRD40, ANKRD40CL, ANKRD46, ANKRD49, ANKRD50, ANKRD53, ANKRD54, ANKRD55-AS1, ANKS4B, ANKUB1, ANLN, ANO10, ANP32A, ANXA1, ANXA11, ANXA2, ANXA2R, ANXA3, ANXA4, AOAH, AOPEP, AOX1, AP000769.2, AP001269.4,
AP001372.1, AP001412.1, AP001628.2, AP003419.2, AP003419.3, AP003555.1, AP005137.2, AP005202.2, AP005329.3, AP005432.2, AP1AR, AP2A2, AP2S1, AP3B1, AP3S2, AP4B1-AS1, AP4E1, AP5M1, APELA, APH1B, API5, APOBEC1, APOBEC3B, APOC2, APOH,
APOL2, APOLD1, APOOL, ARB2A, ARF1, ARHGAP22, ARHGAP23, ARHGAP26, ARHGAP28, ARHGAP31, ARHGAP31-AS1, ARHGAP42-AS1, ARHGAP45, ARHGDIB, ARHGEF1, ARHGEF12, ARHGEF2, ARHGEF28, ARHGEF37, ARHGEF38, ARHGEF7, ARID1A, ARK2N, ARL14, ARL14EP,
ARL4A, ARL5A, ARMC9, ARPIN, ARPIN-AP3S2, ARPP19, ARRDC1, ARRDC3, ARSB, ART4, ARTN, ASAH1, ASAH2B, ASAP1, ASB4, ASB5, ASCC2, ASNS, ASPRV1, ATAD1, ATAD3C, ATF2, ATF7IP, ATF7IP2, ATG101,
ATG16L2, ATG5, ATG7, ATG9B, ATL2, ATL3, ATP10B, ATP11A, ATP13A4, ATP1B3, ATP2A3, ATP2B4, ATP5F1B, ATP5MJ, ATP5PF, ATP6V0A1, ATP6V0E2, ATP6V1G1, ATP7B, ATP8B1, ATP9B, ATPSCKMT, ATR, ATXN2, ATXN2-AS,
ATXN3, ATXN7L1, AXIN2, AXL, B3GNT5, B3GNT7, B4GALNT3, B4GALT4, B4GALT7, BAALC, BACC1, BAIAP2, BAIAP2L2, BANF1, BARHL1, BATF2, BAZ1A-AS1, BAZ2A, BAZ2B, BBC3, BBOX1, BBS4, BBX, BCAP29, BCAR1,
BCAR3, BCL11B, BCL2, BCL2L1, BCL2L13, BCL2L15, BCL3, BCL6, BCL6B, BCL7B, BCL9L, BCLAF1, BCOR, BDH1, BDH2, BDKRB2, BDNF-AS, BEGAIN, BEST3, BFSP1, BHLHE40, BICD1, BIN1, BIRC2, BIRC3,
BLCAP, BMP1, BMP4, BMP5, BMPR2, BNC2, BOLA3, BOLA3-DT, BORA, BORCS5, BORCS7, BPIFC, BPNT1, BPNT2, BRCA1, BRD2, BRD7, BRF1, BRI3BP, BRIX1, BRWD3, BSN-DT, BTBD1, BTBD16, BTBD19,
BTG3-AS1, BUB1B, BX284668.6, C10orf88, C10orf90, C10orf95-AS1, C11orf24, C11orf52, C11orf65, C11orf68, C11orf86, C12orf43, C12orf60, C15orf40, C16orf46-AS1, C17orf58, C19orf33, C1GALT1, C1orf105, C1orf116, C1orf210, C1orf226, C1orf52, C1orf56, C1orf74,
C2, C20orf96, C2CD2, C2CD3, C2CD4D, C2CD5, C2orf42, C2orf69, C2orf92, C3AR1, C3orf49, C4orf33, C4orf36, C4orf46, C6orf132, C6orf15, C6orf58, C6orf89, C9, CA13, CAB39L, CABLES1, CABLES2, CACNA1A, CACNA1D,
CACNA2D4, CACNB1, CACNB3, CADM1, CADPS2, CALHM3, CALM1, CALM2, CALM3, CAMK2N1, CAMKK1, CAMTA2, CAPN1, CAPN2, CAPN8, CAPNS1, CAPS2, CARD10, CARD19, CARD8, CARD8-AS1, CASC3, CASP8, CASP8AP2, CASP9,
CAT, CATIP-AS1, CATSPER1, CATSPERG, CAV1, CAV2, CAV2-DT, CAVIN3, CBR3, CBR3-AS1, CBX3, CCAR1, CCDC12, CCDC159, CCDC163, CCDC174, CCDC186, CCDC190, CCDC192, CCDC198, CCDC33, CCDC34, CCDC39-AS1, CCDC59, CCDC7,
CCDC77, CCDC83, CCDC88A, CCDC9, CCDC91, CCL2, CCL20, CCL24, CCL27, CCM2L, CCN1, CCN4, CCNB1IP1, CCNC, CCND2, CCNG2, CCNI, CCNI2, CCNO, CCNO-DT, CCNT1, CCR3, CCSER2, CCT5, CD101-AS1,
CD164, CD22, CD2AP, CD2BP2, CD320, CD34, CD36, CD47, CD63, CD63-AS1, CD82, CD9, CD93, CDA, CDC14A, CDC14B, CDC16, CDC42BPA, CDC42EP4, CDC42SE1, CDC50A, CDC73, CDCA2, CDCA3, CDCA4P1,
CDH11, CDH17, CDH2-AS1, CDH5, CDHR2, CDHR3, CDIPT, CDIPTOSP, CDK12, CDK15, CDK5RAP2, CDKL1, CDKL3, CDKL4, CDKN2B-AS1, CDKN2C, CDR2L, CDX2, CECR3, CELSR1, CENPC, CENPL, CENPQ, CENPU, CENPW,
CEP112, CEP152, CEP350, CEP57L1, CEP68, CEP97, CERK, CEROX1, CFAP20, CFAP36, CFAP58, CFAP58-DT, CFDP1, CFL1P1, CGRRF1, CHCHD4, CHCT1, CHD2, CHD4, CHD9NB, CHILL1, CHKA, CHM, CHMP1B, CHMP4A,
CHMP4B, CHMP7, CHODL, CHRAC1, CHRNA1, CHRNB4, CHRNE, CHST11, CHSY3, CIAO2A, CIDEB, CIDEC, CIP2A, CIPC, CIROZ, CIZ1, CKS1B, CLASP1, CLCF1, CLCN3, CLDN12, CLDN14-AS1, CLDN4, CLDN5, CLDN7,
CLDND1, CLDND1-AS1, CLEC3B, CLEC4OP, CLIC1, CLIC4, CLIP1, CLIP4, CLK4, CLMAT3, CLMP, CLN8, CLRN3, CLTB, CLTC, CLU, CLUH, CLUL1, CMAHP, CMC1, CMC2, CMIP, CMKLR2, CMTR1, CNBD2,
CNDP2, CNEP1R1, CNOT1, CNOT11, CNPY3, CNTN1, CNTRL, COG1, COG2, COG8, COL16A1, COL22A1, COL4A2, COL4A2-AS1, COL6A1, COL7A1, COLGALT1, COMMD3, COMMD6, COPS2, COPS4, COPS5, COPS7B, COQ5, COQ8B,
CORO1B, CORO1C, CORO2A, COTL1, COX20, COX5BP2, COX6B2, COX6C, COX6CP18, COX7B, CPB2-AS1, CPEB4, CPLX2, CPNE5, CPSF3, CPSF6, CPT2, CPVL, CRACDL, CRADD, CRBN, CREB3, CREB3L1, CREB3L2, CREB3L3,
CREB5, CREM, CRIPTO, CRLF3, CRLS1, CRTAP, CRYBG1, CRYBG2, CRYGS, CRYZ, CS, CSF1, CSF2, CSGALNACT1, CSNK1D, CSNK1E, CSPP1, CSRNP3, CST7, CST9, CST9LP2, CSTF2T, CSTPP1, CTBP2, CTDSP1,
CTH, CTHRC1, CTNNA1, CTNNA1-AS1, CTNNA2, CTNNB1, CTNNBIP1, CTSB, CTSC, CUEDC1, CUL3, CUL4B, CUL5, CUL7, CWF19L1, CXADR, CXCL2, CXCL8, CXCR1, CYB561, CYB5B, CYB5R4, CYLD, CYP17A1, CYP17A1-AS1,
CYP1B1, CYP24A1, CYP2B6, CYP4B1, CYP4F12, CYP4F3, CYP4F35P, CYP4V2, CYREN, CYRIA, CYTH1, CYTIP, DAB1, DAB2, DACH1, DAGLB, DALRD3, DAP-DT, DARS1, DARS1-AS1, DARS2, DBP, DBT, DCAF1, DCAF17,
DCAF8, DCAF8-DT, DCBLD2, DCDC2, DCLK1, DCLRE1C, DCP1A, DCP2, DCTD, DCUN1D2, DCUN1D3, DDB2, DDHD1, DDHD1-DT, DDR1, DDX42, DDX46, DDX60L, DEDD, DEF8, DEFB135, DELEC1, DENND1B, DENND2B, DENND2C,
DENND3, DENND4A, DENR, DGUOK, DHFR2, DHX38, DIAPH1, DIAPH2-AS1, DIP2C, DIP2C-AS1, DIS3, DISC1, DIXDC1, DLC1, DLEU1-AS1, DLEU2, DLG3, DLGAP1-AS6, DLL4, DMAC2, DMAC2L, DMKN, DMTN, DNAH10, DNAH17,
DNAH9, DNAI3, DNAI7, DNAJB4, DNAJB6, DNAJC1, DNAJC11, DNAJC12, DNAJC19, DNASE1, DNM1, DNM2, DNMBP, DNMBP-AS1, DOCK5, DOCK9, DORIP1, DPAGT1, DPEP1, DPF3, DPH5, DPH5-DT, DPPA2, DPY19L3, DPY19L3-DT,
DPY19L4, DR1, DRAP1, DRC12, DRD2, DSC2, DSCR9, DSG3, DST, DSTN, DSTYK, DTNA, DTWD1, DUSP11, DUSP14, DUSP18, DUSP19, DUSP6, DVL3, DYNC2H1, DYNLRB1, DYNLT1, DYNLT4, DYRK2, DZIP3,
E2F3, E2F7, EBAG9, ECE1, ECE2, ECHDC1, ECSIT, ECT2, EDEM1, EDN3, EDRF1, EDRF1-DT, EED, EEF1A1P23, EEF1B2, EEF1GP3, EEF2K, EEPD1, EFCAB5, EFCAB6, EFCAB6-DT, EFHC1, EFNA3, EFNA5, EFR3B,
EGFLAM, EGFLAM-AS2, EGFLAM-AS5, EGFR, EGOT, EHBP1, EHBP1L1, EHD1, EHD2, EHF, EIF1, EIF1AD, EIF1B, EIF2AK4, EIF2B5, EIF2S3, EIF4E, EIF4E3, EIF4ENIF1, EIF4G2, EIF4G3, EIF5, EIF5A, EIF5A2, ELAVL2,
ELF1, ELF2, ELK3, ELL, ELMOD3, ELOA-AS1, ELP1, ELP3, EMC4, EML2, EML2-AS1, EML6, EMP1, ENAH, ENC1, ENKUR, ENO1, ENOX2, ENPP3, ENSG00000004866, ENSG00000105793, ENSG00000106540, ENSG00000111850, ENSG00000116957, ENSG00000120341,
ENSG00000124224, ENSG00000128438, ENSG00000133961, ENSG00000140650, ENSG00000145075, ENSG00000151067, ENSG00000151327, ENSG00000156273, ENSG00000158747, ENSG00000159216, ENSG00000164393, ENSG00000166272, ENSG00000168852, ENSG00000169084, ENSG00000176654, ENSG00000176700, ENSG00000177337, ENSG00000178636, ENSG00000182621, ENSG00000183674, ENSG00000184220, ENSG00000186184, ENSG00000186854, ENSG00000187695, ENSG00000187812,
ENSG00000196096, ENSG00000196295, ENSG00000196605, ENSG00000196741, ENSG00000197182, ENSG00000198106, ENSG00000198923, ENSG00000203804, ENSG00000204422, ENSG00000205622, ENSG00000207922, ENSG00000212127, ENSG00000213310, ENSG00000213376, ENSG00000213981, ENSG00000214900, ENSG00000214999, ENSG00000215158, ENSG00000215367, ENSG00000215878, ENSG00000216775, ENSG00000218561, ENSG00000218586, ENSG00000219992, ENSG00000219993,
ENSG00000220412, ENSG00000221891, ENSG00000223485, ENSG00000223669, ENSG00000223745, ENSG00000224032, ENSG00000224059, ENSG00000224086, ENSG00000224093, ENSG00000224415, ENSG00000224418, ENSG00000224671, ENSG00000224856, ENSG00000224916, ENSG00000224988, ENSG00000225511, ENSG00000225650, ENSG00000225727, ENSG00000225728, ENSG00000225745, ENSG00000225760, ENSG00000225914, ENSG00000225969, ENSG00000226133, ENSG00000226229,
ENSG00000226330, ENSG00000226419, ENSG00000226472, ENSG00000226580, ENSG00000226604, ENSG00000226747, ENSG00000226912, ENSG00000227008, ENSG00000227036, ENSG00000227141, ENSG00000227540, ENSG00000227702, ENSG00000227845, ENSG00000227946, ENSG00000228043, ENSG00000228175, ENSG00000228242, ENSG00000228265, ENSG00000228288, ENSG00000228323, ENSG00000228624, ENSG00000228737, ENSG00000228917, ENSG00000229167, ENSG00000229989,
ENSG00000230165, ENSG00000230201, ENSG00000230385, ENSG00000230438, ENSG00000230457, ENSG00000230526, ENSG00000230530, ENSG00000230641, ENSG00000230731, ENSG00000231170, ENSG00000231294, ENSG00000231529, ENSG00000231566, ENSG00000232065, ENSG00000232104, ENSG00000232305, ENSG00000232725, ENSG00000232807, ENSG00000233117, ENSG00000233483, ENSG00000233547, ENSG00000233723, ENSG00000233825, ENSG00000234614, ENSG00000234685,
ENSG00000234690, ENSG00000234703, ENSG00000234784, ENSG00000235354, ENSG00000235497, ENSG00000235645, ENSG00000235945, ENSG00000236200, ENSG00000236643, ENSG00000236751, ENSG00000236807, ENSG00000236848, ENSG00000237054, ENSG00000237193, ENSG00000237298, ENSG00000237352, ENSG00000237620, ENSG00000237646, ENSG00000237797, ENSG00000237892, ENSG00000237945, ENSG00000237987, ENSG00000238279, ENSG00000239332, ENSG00000239523,
ENSG00000239828, ENSG00000239926, ENSG00000239969, ENSG00000240216, ENSG00000240489, ENSG00000240790, ENSG00000240875, ENSG00000241990, ENSG00000242136, ENSG00000242147, ENSG00000242154, ENSG00000242444, ENSG00000242797, ENSG00000244167, ENSG00000244490, ENSG00000244513, ENSG00000244619, ENSG00000244879, ENSG00000245281, ENSG00000245322, ENSG00000245552, ENSG00000245750, ENSG00000245958, ENSG00000246334, ENSG00000247844,
ENSG00000248222, ENSG00000248846, ENSG00000248884, ENSG00000248949, ENSG00000248993, ENSG00000248996, ENSG00000249572, ENSG00000250091, ENSG00000250362, ENSG00000250400, ENSG00000250522, ENSG00000250666, ENSG00000250770, ENSG00000251003, ENSG00000251079, ENSG00000251131, ENSG00000251161, ENSG00000251249, ENSG00000251508, ENSG00000251537, ENSG00000253125, ENSG00000253227, ENSG00000253320, ENSG00000253330, ENSG00000253477,
ENSG00000253552, ENSG00000253603, ENSG00000253669, ENSG00000253887, ENSG00000253917, ENSG00000254275, ENSG00000254336, ENSG00000254483, ENSG00000254601, ENSG00000254779, ENSG00000255254, ENSG00000255270, ENSG00000255330, ENSG00000255443, ENSG00000255508, ENSG00000255552, ENSG00000255641, ENSG00000255819, ENSG00000255823, ENSG00000255951, ENSG00000255968, ENSG00000256083, ENSG00000256164, ENSG00000256221, ENSG00000256514,
ENSG00000256725, ENSG00000256972, ENSG00000257135, ENSG00000257379, ENSG00000257477, ENSG00000257512, ENSG00000257800, ENSG00000257839, ENSG00000257953, ENSG00000258077, ENSG00000258082, ENSG00000258101, ENSG00000258224, ENSG00000258404, ENSG00000258446, ENSG00000258474, ENSG00000258623, ENSG00000258633, ENSG00000258653, ENSG00000258657, ENSG00000258658, ENSG00000258689, ENSG00000258691, ENSG00000258748, ENSG00000258810,
ENSG00000258881, ENSG00000258897, ENSG00000258955, ENSG00000259003, ENSG00000259060, ENSG00000259066, ENSG00000259115, ENSG00000259130, ENSG00000259164, ENSG00000259242, ENSG00000259275, ENSG00000259288, ENSG00000259347, ENSG00000259424, ENSG00000259467, ENSG00000259641, ENSG00000259675, ENSG00000259720, ENSG00000259953, ENSG00000260000, ENSG00000260101, ENSG00000260219, ENSG00000260328, ENSG00000260352, ENSG00000260498,
ENSG00000260526, ENSG00000260608, ENSG00000260674, ENSG00000260706, ENSG00000260742, ENSG00000260828, ENSG00000260927, ENSG00000261303, ENSG00000261645, ENSG00000262001, ENSG00000262302, ENSG00000262481, ENSG00000263082, ENSG00000263370, ENSG00000263682, ENSG00000263809, ENSG00000263917, ENSG00000264057, ENSG00000264630, ENSG00000266304, ENSG00000266575, ENSG00000266981, ENSG00000267002, ENSG00000267140, ENSG00000267340,
ENSG00000267375, ENSG00000267519, ENSG00000267583, ENSG00000267653, ENSG00000267737, ENSG00000267764, ENSG00000267952, ENSG00000268186, ENSG00000268744, ENSG00000268858, ENSG00000268889, ENSG00000269303, ENSG00000270136, ENSG00000270507, ENSG00000270578, ENSG00000270694, ENSG00000270761, ENSG00000270896, ENSG00000270954, ENSG00000271040, ENSG00000271284, ENSG00000271414, ENSG00000271430, ENSG00000271741, ENSG00000271784,
ENSG00000271855, ENSG00000271938, ENSG00000271991, ENSG00000272086, ENSG00000272172, ENSG00000272273, ENSG00000272384, ENSG00000272617, ENSG00000272677, ENSG00000272721, ENSG00000273004, ENSG00000273015, ENSG00000273062, ENSG00000273129, ENSG00000273269, ENSG00000273270, ENSG00000273297, ENSG00000273299, ENSG00000273331, ENSG00000273674, ENSG00000273721, ENSG00000273812, ENSG00000274055, ENSG00000274322, ENSG00000274430,
ENSG00000274605, ENSG00000275103, ENSG00000275198, ENSG00000275406, ENSG00000276784, ENSG00000277013, ENSG00000277035, ENSG00000277427, ENSG00000277715, ENSG00000277718, ENSG00000277782, ENSG00000278041, ENSG00000278382, ENSG00000278513, ENSG00000279022, ENSG00000279029, ENSG00000279086, ENSG00000279129, ENSG00000279164, ENSG00000279255, ENSG00000279320, ENSG00000279362, ENSG00000279378, ENSG00000279422, ENSG00000279431,
ENSG00000279505, ENSG00000279591, ENSG00000279602, ENSG00000279673, ENSG00000279742, ENSG00000279752, ENSG00000279757, ENSG00000279772, ENSG00000279796, ENSG00000279809, ENSG00000279939, ENSG00000280022, ENSG00000280040, ENSG00000280042, ENSG00000280050, ENSG00000280122, ENSG00000280139, ENSG00000280155, ENSG00000280161, ENSG00000280233, ENSG00000280254, ENSG00000280303, ENSG00000280331, ENSG00000280357, ENSG00000280440,
ENSG00000280530, ENSG00000280987, ENSG00000280991, ENSG00000281126, ENSG00000281641, ENSG00000282501, ENSG00000282988, ENSG00000283147, ENSG00000283299, ENSG00000283352, ENTPD1-AS1, ENTPD3-AS1, ENTPD6, ENTR1, ENY2, EOGT, EOLA1, EOLA1-DT, EPC1, EPCAM, EPCIP-AS1, EPHA1, EPHA4, EPN2-AS1, EPRS1,
EPS15-AS1, EPS15L1, EPS8, EPS8L1, EPS8L3, ERBB2, ERC1, ERCC4, ERCC5, ERCC6L2, ERCC6L2-AS1, ERGIC1, ERGIC2, ERGIC3, ERI2, ERICH6-AS1, ESCO1, ESM1, ESPN, ESR2, ESRP1, ESRRB, ESRRG, ESS2, ESYT1,
ESYT3, ETFA, ETFDH, ETS1, ETV1, ETV4, ETV6, EVA1A, EVA1A-AS, EVA1C, EVPL, EVPLL, EVX1, EXD3, EXOC1, EXOC2, EXOC5, EXOSC3, EXOSC6, EXOSC7, EXOSC8P1, EXPH5, EXTL2, F13A1, F2RL1,
FAAH2, FAAP100, FAF1, FAF2, FAM135A, FAM151B-DT, FAM167A, FAM167B, FAM168A, FAM174B, FAM178B, FAM185A, FAM217B, FAM227B, FAM228B, FAM3C, FAM3D, FAM81B, FAM86B3P, FAM86C1P, FAM86EP, FAM8A1, FAR2, FAR2-AS1, FAS,
FASTKD1, FBF1, FBLIM1, FBN3, FBXL12, FBXL2, FBXL6, FBXO11, FBXO2, FBXO24, FBXO36, FBXO44, FBXO9, FBXW12, FCHSD2, FCSK, FDXR, FEM1B, FENDRR, FER, FERMT1, FEZ2, FEZF1, FGA, FGD4,
FGD6, FGF1, FGF18, FGF20, FGF21, FGF9, FGFR1OP2, FHAD1, FHDC1, FHIP2A, FHL2, FHL3, FHOD1, FIGNL2, FITM2, FJX1, FKBP11, FKBP14, FKBP1A, FKBP7, FKBP9, FLG-AS1, FLI1, FLJ38576, FLNA,
FLOT1, FLRT3, FLVCR1, FLVCR2, FMC1, FMN1, FMO4, FN1, FNBP4, FNDC11, FNDC3A, FNDC3B, FNTB, FOLR1, FOSL1, FOSL2, FOXJ3, FOXK2, FOXN3, FOXO3, FRG1, FRG1-DT, FRG1CP, FRG1HP, FRMD4B,
FRRS1, FSBP, FSIP2, FTCD, FTL, FTSJ1, FUBP3, FUNDC1, FUT1, FUT2, FZD1, FZD4, FZD4-DT, G3BP2, G6PC3, GABARAPL1, GABPA, GABPB1, GABPB2, GABRE, GAD1, GAL3ST1, GALK2, GALNT10, GALNT8,
GALNTL6, GAPLINC, GAR1, GAR1-DT, GARNL3, GAS2, GAS5, GATA3, GAU1, GBA1, GBA1LP, GBA2, GCA, GCH1, GCNT1, GCNT2, GCNT2P1, GCNT3, GDF15, GDF3, GDF6, GDF9, GDPD3, GET3, GFI1B,
GFM1, GFM2, GFOD1, GGA1, GGACT, GGCX, GGT7, GHET1, GHITM, GIHCG, GIN1, GIPR, GIRGL, GIT1, GJB2, GJC3, GLB1, GLI1, GLI2, GLI3, GLIPR1L2, GLIS2, GLO1, GLRA1, GLRX,
GLYATL1-AS1, GLYCTK, GMDS, GMFB, GNA12, GNA15-DT, GNAI1, GNAI2, GNAL, GNB2, GNB4, GNG11, GNG12-AS1, GNG4, GNG5, GNLY, GNRHR2, GNS, GOLGA7B, GOLM1, GOLPH3, GOLPH3L, GOLT1B, GORAB, GORASP2,
GOT2, GPAT3, GPBP1, GPER1, GPN1, GPNMB, GPR107, GPR160, GPR161, GPR35, GPR39, GPR55, GPRC5A, GPRC5C, GPX2, GRAMD1A, GRAMD1B, GRB7, GRHL2, GRIA2, GRID1-AS2, GRIN2B, GRK5, GSAP, GSE1,
GSTA4, GSTCD, GSTO1, GSTP1, GTF2B, GTF2IP12, GTF2IRD1, GTF3C3, GTPBP1, GUCA2A, GUCY1B1, GULP1, GUSBP1, GYG1, H2AC10P, H2AC11, H2AC12, H2AC14, H2AC20, H2AC21, H2AC6, H2AC7, H2AC8, H2BC10, H2BC11,
H2BC14, H2BC21, H2BC4, H2BC5, H2BC6, H2BC7, H2BC8, H2BC9, H3P3, H3P36, H4C1, H4C2, H4C3, H4C4, H4C8, H6PD, HACD2, HADH, HADHA, HAPLN3, HAS2, HAS2-AS1, HAS3, HASPIN, HAUS4,
HAUS6, HBEGF, HCFC2P1, HCG15, HCP5, HCST, HDAC1, HDAC7, HDDC2, HDGF, HDX, HEATR3, HEBP2, HECW1, HECW2, HEG1, HELLS, HERC5, HES1, HEXD, HEY2, HEY2-AS1, HGD, HIBADH, HID1
